Organism: Candida albicans SC5314
Source: Gene Ontology annotations
Aspect: molecular function
Evidence codes: IBA biological aspect of ancestor

Genes annotated directly (1):
- FOL1: enables, IBA

GO term: dihydropteroate synthase activity
Catalysis of the reaction: 2-amino-4-hydroxy-6-hydroxymethyl-7,8-dihydropteridine diphosphate + 4-aminobenzoate = diphosphate + dihydropteroate.
Identifier: GO:0004156
Parent terms: is a transferase activity, transferring alkyl or aryl (other than methyl) groups
